Organism: Saccharomyces cerevisiae S288C
Source: Gene Ontology annotations
Aspect: biological process
Evidence codes: IBA biological aspect of ancestor; IMP mutant phenotype

Genes annotated directly (6):
- BIK1 (Bik1p): involved in, IMP PMID:16380440; IBA
- CIK1 (Cik1p): involved in, IMP PMID:19386762
- GPA1 (guanine nucleotide-binding protein subunit alpha): involved in, IMP PMID:19386762
- KAR3 (Kar3p): involved in, IMP PMID:16380440; IMP PMID:19386762; IMP PMID:2138512
- MPS3 (Mps3p): involved in, IMP PMID:12493774
- NIP100 (Nip100p): involved in, IBA

GO term: nuclear migration involved in conjugation with cellular fusion
The microtubule-based movement of nuclei towards one another as a prelude to karyogamy in organisms undergoing conjugation with cellular fusion.
Identifier: GO:0000743
Synonyms: nuclear congression
Parent terms: is a nuclear migration along microtubule; part of conjugation with cellular fusion
